ERYTHROSINE
Homo sapiens, DGIdb

Targets (9):
- RECQL (RecQ like helicase): DTC
- APEX1 (apurinic/apyrimidinic endodeoxyribonuclease 1): DTC
- BAZ2B (bromodomain adjacent to zinc finger domain 2B): DTC
- VDR (vitamin D receptor): DTC
- POLK (DNA polymerase kappa): DTC
- KAT2A (lysine acetyltransferase 2A): DTC
- L3MBTL1 (L3MBTL histone methyl-lysine binding protein 1): DTC
- THRB (thyroid hormone receptor beta): DTC
- BLM (BLM RecQ like helicase): DTC
